Organism: Gallus gallus
Source: Gene Ontology annotations
Aspect: biological process
Evidence codes: IEA electronic annotation

Genes annotated directly (1):
- SPRY2 (sprouty RTK signaling antagonist 2): involved in, IEA

Further genes annotated to more specific terms (59):
STMN2, GFI1, TESK1, LUZP1, EVI5L, RAB7L1, ITM2C, NEU4, BAG5, GAK, SEMA3G, ABI3, PTPRS, ULK1, RAB10, RAP1GAP1, FST, NELL2, ZNF365, TBC1D7, INPP5F, SLIT2, RAPGEF2, AGRN, STAP1,
MAP2, TRIM32, CEP128, PFN2, CIB1, TSKU, MPHOSPH9, FYN, MYLIP, ARHGAP24, THY1, YAP1, KIAA0319, EPHA4, LIMA1, EPHA7, TBC1D30, CDK10, DIP2B, KATNIP, CEP97, CCP110, GORASP1, BCL11A, SPOCK1,
GDI1, LRP4, KIF24, DRAXIN, KANK1, NGEF, WDR44, ULK2, FIGNL2

GO term: negative regulation of cell projection organization
Any process that stops, prevents, or reduces the frequency, rate or extent of a process involved in the formation, arrangement of constituent parts, or disassembly of cell projections.
Identifier: GO:0031345
Synonyms: down regulation of cell projection organization; down-regulation of cell projection organization; downregulation of cell projection organization; negative regulation of cell projection organisation
Parent terms: is a regulation of cell projection organization; is a negative regulation of cellular component organization
Regulates: negatively regulates cell projection organization
Child terms with annotated genes: negative regulation of neuron projection development (33); negative regulation of dendrite morphogenesis (2); negative regulation of plasma membrane bounded cell projection assembly (25); negative regulation of lamellipodium organization (3); negative regulation of dendritic spine maintenance (1)
